# base-excision repair, AP site formation via deaminated base removal

Organism: Gallus gallus
Source: Gene Ontology annotations
Aspect: biological process
Evidence codes: IBA biological aspect of ancestor; IEA electronic annotation

A base-excision repair, AP site formation process occurring via excision of a deaminated base.

Genes annotated directly (1):
- UNG (uracil DNA glycosylase): involved in, IBA; IEA

Identifier: GO:0097510
Parent terms: is a base-excision repair, AP site formation
